Curated Gene Ontology annotations of one organism
Evidence codes: ISS sequence or structural similarity

ATP hydrolysis activity (molecular function, GO:0016887)
- CFTR (Cystic fibrosis transmembrane conductance regulator): enables, ISS

C-C chemokine receptor activity (molecular function, GO:0016493)
- CCR5 (C-C chemokine receptor type 5): enables, ISS

CD40 receptor binding (molecular function, GO:0005174)
- CD40LG (CD40 ligand): enables, ISS

CXCR3 chemokine receptor binding (molecular function, GO:0048248)
- CXCL10 (C-X-C motif chemokine 10): enables, ISS

MHC class II protein complex binding (molecular function, GO:0023026)
- CD4 (T-cell surface glycoprotein CD4): enables, ISS

apolipoprotein binding (molecular function, GO:0034185)
- PCSK9 (Proprotein convertase subtilisin/kexin type 9): enables, ISS

bicarbonate transmembrane transporter activity (molecular function, GO:0015106)
- CFTR: enables, ISS

calmodulin binding (molecular function, GO:0005516)
- FAS (Tumor necrosis factor receptor superfamily member 6): enables, ISS

carbohydrate binding (molecular function, GO:0030246)
- A0PI27 (CD34 antigen): enables, ISS

carbonate dehydratase activity (molecular function, GO:0004089)
- CA1 (Carbonic anhydrase 1): enables, ISS

chemokine activity (molecular function, GO:0008009)
- CXCL10: enables, ISS

chloride channel activity (molecular function, GO:0005254)
- CFTR: enables, ISS

chloride channel inhibitor activity (molecular function, GO:0019869)
- CFTR: enables, ISS

chloride transmembrane transporter activity (molecular function, GO:0015108)
- CFTR: enables, ISS

copper ion binding (molecular function, GO:0005507)
- PRNP (Major prion protein): enables, ISS

cyanamide hydratase activity (molecular function, GO:0018820)
- CA1: enables, ISS

heparan sulfate proteoglycan binding (molecular function, GO:0043395)
- APOE (Apolipoprotein E): enables, ISS

heparin binding (molecular function, GO:0008201)
- CXCL8 (Interleukin-8): enables, ISS
- APOE: enables, ISS

hormone activity (molecular function, GO:0005179)
- BGLAP (Osteocalcin): enables, ISS

identical protein binding (molecular function, GO:0042802)
- APOE: enables, ISS

integrin binding (molecular function, GO:0005178)
- IL1B (Interleukin-1 beta): enables, ISS

interleukin-8 receptor binding (molecular function, GO:0005153)
- CXCL8: enables, ISS

intracellularly ATP-gated chloride channel activity (molecular function, GO:0005260)
- CFTR: enables, ISS

low-density lipoprotein particle binding (molecular function, GO:0030169)
- PCSK9: enables, ISS

low-density lipoprotein particle receptor binding (molecular function, GO:0050750)
- APOE: enables, ISS

manganese ion binding (molecular function, GO:0030145)
- SOD2 (Superoxide dismutase [Mn], mitochondrial): enables, ISS

pattern recognition receptor activity (molecular function, GO:0038187)
- TRIM5 (Tripartite motif-containing protein 5): enables, ISS

protein serine/threonine kinase activator activity (molecular function, GO:0043539)
- CD40LG: enables, ISS

receptor antagonist activity (molecular function, GO:0048019)
- ASIP (Agouti-signaling protein): enables, ISS

structural constituent of bone (molecular function, GO:0008147)
- BGLAP: enables, ISS

superoxide dismutase activity (molecular function, GO:0004784)
- SOD2: enables, ISS

type 1 melanocortin receptor binding (molecular function, GO:0070996)
- ASIP: enables, ISS

ubiquitin-protein transferase activity (molecular function, GO:0004842)
- TRIM5: enables, ISS

very-low-density lipoprotein particle binding (molecular function, GO:0034189)
- PCSK9: enables, ISS

B cell proliferation (biological process, GO:0042100)
- CD40LG: involved in, ISS

G protein-coupled receptor signaling pathway (biological process, GO:0007186)
- GPR15 (G protein-coupled receptor 15): involved in, ISS
- CXCL10: involved in, ISS

T cell differentiation (biological process, GO:0030217)
- CD4: involved in, ISS PMID:1533274

T cell selection (biological process, GO:0045058)
- CD4: involved in, ISS PMID:9551897

activation of innate immune response (biological process, GO:0002218)
- TRIM5: involved in, ISS

adenylate cyclase-activating G protein-coupled receptor signaling pathway (biological process, GO:0007189)
- CXCL10: involved in, ISS

angiogenesis (biological process, GO:0001525)
- GPR15: involved in, ISS

bicarbonate transport (biological process, GO:0015701)
- CFTR: involved in, ISS

brain development (biological process, GO:0007420)
- BGLAP: involved in, ISS

cell-cell adhesion (biological process, GO:0098609)
- A0PI27: involved in, ISS

cellular response to cAMP (biological process, GO:0071320)
- CFTR: involved in, ISS

cellular response to forskolin (biological process, GO:1904322)
- CFTR: involved in, ISS

cellular response to insulin stimulus (biological process, GO:0032869)
- BGLAP: involved in, ISS

chemotaxis (biological process, GO:0006935)
- CXCL10: involved in, ISS

chloride transmembrane transport (biological process, GO:1902476)
- CFTR: involved in, ISS

cholesterol efflux (biological process, GO:0033344)
- APOE: involved in, ISS

chylomicron remnant clearance (biological process, GO:0034382)
- APOE: involved in, ISS

cognition (biological process, GO:0050890)
- BGLAP: involved in, ISS

endothelial cell proliferation (biological process, GO:0001935)
- A0PI27: involved in, ISS

extracellular exosome assembly (biological process, GO:0071971)
- A0PI27: involved in, ISS

glomerular filtration (biological process, GO:0003094)
- A0PI27: involved in, ISS

glucose homeostasis (biological process, GO:0042593)
- BGLAP: involved in, ISS

hematopoietic stem cell proliferation (biological process, GO:0071425)
- A0PI27: involved in, ISS

hemopoiesis (biological process, GO:0030097)
- A0PI27: involved in, ISS

high-density lipoprotein particle assembly (biological process, GO:0034380)
- APOE: involved in, ISS

induction of positive chemotaxis (biological process, GO:0050930)
- CXCL8: involved in, ISS

inflammatory response (biological process, GO:0006954)
- CD40LG: involved in, ISS

insulin secretion involved in cellular response to glucose stimulus (biological process, GO:0035773)
- PTPRN2 (Receptor-type tyrosine-protein phosphatase N2): involved in, ISS

interleukin-10-mediated signaling pathway (biological process, GO:0140105)
- IL10 (Interleukin-10): involved in, ISS

intermediate-density lipoprotein particle clearance (biological process, GO:0071831)
- APOE: involved in, ISS

intracellular pH elevation (biological process, GO:0051454)
- CFTR: involved in, ISS

learning or memory (biological process, GO:0007611)
- BGLAP: involved in, ISS

lipoprotein biosynthetic process (biological process, GO:0042158)
- APOE: involved in, ISS

low-density lipoprotein particle receptor catabolic process (biological process, GO:0032802)
- PCSK9: involved in, ISS

melanin biosynthetic process (biological process, GO:0042438)
- ASIP: involved in, ISS

melanosome organization (biological process, GO:0032438)
- APOE: involved in, ISS

membrane hyperpolarization (biological process, GO:0060081)
- CFTR: involved in, ISS

mesangial cell-matrix adhesion (biological process, GO:0035759)
- A0PI27: involved in, ISS

multicellular organismal-level water homeostasis (biological process, GO:0050891)
- CFTR: involved in, ISS

negative regulation of B cell proliferation (biological process, GO:0030889)
- IL10: involved in, ISS

negative regulation of adenylate cyclase-activating G protein-coupled receptor signaling pathway (biological process, GO:0106072)
- ASIP: involved in, ISS

negative regulation of amyloid fibril formation (biological process, GO:1905907)
- APOE: involved in, ISS

negative regulation of bone development (biological process, GO:1903011)
- BGLAP: involved in, ISS

negative regulation of cytokine production involved in immune response (biological process, GO:0002719)
- IL10: involved in, ISS

negative regulation of gene expression (biological process, GO:0010629)
- A0PI27: involved in, ISS

negative regulation of inflammatory response (biological process, GO:0050728)
- IL10: involved in, ISS

negative regulation of interleukin-2 production (biological process, GO:0032703)
- A0PI27: involved in, ISS

negative regulation of interleukin-6 production (biological process, GO:0032715)
- IL10: involved in, ISS

negative regulation of membrane protein ectodomain proteolysis (biological process, GO:0051045)
- IL10: involved in, ISS

negative regulation of transcription by RNA polymerase II (biological process, GO:0000122)
- FASLG (Tumor necrosis factor ligand superfamily member 6): involved in, ISS

neuron projection development (biological process, GO:0031175)
- APOE: involved in, ISS

neurotransmitter secretion (biological process, GO:0007269)
- PTPRN2: involved in, ISS

neutrophil chemotaxis (biological process, GO:0030593)
- CXCL8: involved in, ISS

paracrine signaling (biological process, GO:0038001)
- A0PI27: involved in, ISS

platelet activation (biological process, GO:0030168)
- CD40LG: involved in, ISS

positive regulation of B cell apoptotic process (biological process, GO:0002904)
- IL10: involved in, ISS

positive regulation of MAPK cascade (biological process, GO:0043410)
- TRIM5: involved in, ISS

positive regulation of T cell proliferation (biological process, GO:0042102)
- CD40LG: involved in, ISS
- Q9BDM8 (T-cell-specific surface glycoprotein CD28): involved in, ISS

positive regulation of T-helper 1 cell cytokine production (biological process, GO:2000556)
- IL1B: involved in, ISS

positive regulation of amyloid-beta clearance (biological process, GO:1900223)
- APOE: involved in, ISS

positive regulation of angiogenesis (biological process, GO:0045766)
- A0PI27: involved in, ISS

positive regulation of autophagy (biological process, GO:0010508)
- IFNG (Interferon gamma): involved in, ISS

positive regulation of calcium-independent cell-cell adhesion (biological process, GO:0051041)
- Q865F6 (Chemokine interleukin-8-like domain-containing protein): involved in, ISS

positive regulation of canonical NF-kappaB signal transduction (biological process, GO:0043123)
- TRIM5: involved in, ISS

positive regulation of cytokine production (biological process, GO:0001819)
- IL10: involved in, ISS

positive regulation of granulocyte colony-stimulating factor production (biological process, GO:0071657)
- A0PI27: involved in, ISS

positive regulation of inflammatory response (biological process, GO:0050729)
- Q865F6: involved in, ISS

positive regulation of interleukin-10 production (biological process, GO:0032733)
- CD40LG: involved in, ISS

positive regulation of interleukin-2 production (biological process, GO:0032743)
- Q9BDM8: involved in, ISS

positive regulation of interleukin-4 production (biological process, GO:0032753)
- CD40LG: involved in, ISS

positive regulation of mitotic nuclear division (biological process, GO:0045840)
- Q9BDM8: involved in, ISS

positive regulation of neurotransmitter secretion (biological process, GO:0001956)
- BGLAP: involved in, ISS

positive regulation of odontogenesis (biological process, GO:0042482)
- A0PI27: involved in, ISS

positive regulation of peptidyl-tyrosine phosphorylation (biological process, GO:0050731)
- B7 (T-lymphocyte activation antigen CD80): involved in, ISS

positive regulation of release of sequestered calcium ion into cytosol (biological process, GO:0051281)
- CXCL10: involved in, ISS

positive regulation of transcription by RNA polymerase II (biological process, GO:0045944)
- IL10: involved in, ISS

positive regulation of type II interferon production (biological process, GO:0032729)
- IL1B: involved in, ISS

positive regulation of vasculogenesis (biological process, GO:2001214)
- A0PI27: involved in, ISS

protein K63-linked ubiquitination (biological process, GO:0070534)
- TRIM5: involved in, ISS

regulation of cell adhesion (biological process, GO:0030155)
- CXCL8: involved in, ISS

regulation of cell population proliferation (biological process, GO:0042127)
- CXCL10: involved in, ISS

regulation of lipopolysaccharide-mediated signaling pathway (biological process, GO:0031664)
- TRIM5: involved in, ISS

regulation of neuron apoptotic process (biological process, GO:0043523)
- PCSK9: involved in, ISS

regulation of single stranded viral RNA replication via double stranded DNA intermediate (biological process, GO:0045091)
- CXCL8: involved in, ISS

regulation of testosterone biosynthetic process (biological process, GO:2000224)
- BGLAP: involved in, ISS

response to endoplasmic reticulum stress (biological process, GO:0034976)
- CFTR: involved in, ISS

response to glucocorticoid (biological process, GO:0051384)
- IL10: involved in, ISS

response to molecule of bacterial origin (biological process, GO:0002237)
- IL10: involved in, ISS

sperm capacitation (biological process, GO:0048240)
- CFTR: involved in, ISS

spermatogenesis (biological process, GO:0007283)
- PRM2 (Protamine-2): involved in, ISS

tissue homeostasis (biological process, GO:0001894)
- A0PI27: involved in, ISS

transepithelial water transport (biological process, GO:0035377)
- CFTR: involved in, ISS

triglyceride-rich lipoprotein particle clearance (biological process, GO:0071830)
- APOE: involved in, ISS

type B pancreatic cell proliferation (biological process, GO:0044342)
- BGLAP: involved in, ISS

vascular endothelial growth factor production (biological process, GO:0010573)
- IL1B: involved in, ISS

very-low-density lipoprotein particle clearance (biological process, GO:0034447)
- APOE: involved in, ISS

Golgi apparatus (cellular component, GO:0005794)
- PCSK9: located in, ISS
- PRNP: located in, ISS

P-body (cellular component, GO:0000932)
- TRIM5: located in, ISS

apical plasma membrane (cellular component, GO:0016324)
- A0PI27: located in, ISS
- CFTR: located in, ISS

basal plasma membrane (cellular component, GO:0009925)
- A0PI27: located in, ISS

cell surface (cellular component, GO:0009986)
- PCSK9: located in, ISS
- CD40LG: located in, ISS
- Q865F6: located in, ISS

chromosome (cellular component, GO:0005694)
- PRM2: located in, ISS

cytoplasm (cellular component, GO:0005737)
- TRIM5: located in, ISS
- CA1: located in, ISS
- PCSK9: located in, ISS
- A0PI27: located in, ISS
- BGLAP: located in, ISS

cytoplasmic ribonucleoprotein granule (cellular component, GO:0036464)
- TRIM5: located in, ISS

early endosome (cellular component, GO:0005769)
- PCSK9: located in, ISS
- CFTR: located in, ISS

early endosome membrane (cellular component, GO:0031901)
- CFTR: located in, ISS

endoplasmic reticulum (cellular component, GO:0005783)
- PCSK9: located in, ISS

endoplasmic reticulum membrane (cellular component, GO:0005789)
- CFTR: located in, ISS

external side of plasma membrane (cellular component, GO:0009897)
- A0PI27: located in, ISS
- CCR5: located in, ISS

extracellular exosome (cellular component, GO:0070062)
- APOE: located in, ISS

extracellular matrix (cellular component, GO:0031012)
- APOE: located in, ISS

extracellular region (cellular component, GO:0005576)
- IFNG: located in, ISS
- APOC1B (Apolipoprotein C-I, basic form): located in, ISS
- IL10: located in, ISS
- CD40LG: located in, ISS
- IL1B: located in, ISS
- POMC (Pro-opiomelanocortin): located in, ISS
- Q865F6: located in, ISS
- APOE: located in, ISS
- VCAN (Versican core protein): located in, ISS
- ASIP: located in, ISS
- BGLAP: located in, ISS

extracellular vesicle (cellular component, GO:1903561)
- APOE: located in, ISS

glomerular endothelium fenestra (cellular component, GO:0036053)
- A0PI27: part of, ISS

high-density lipoprotein particle (cellular component, GO:0034364)
- APOE: part of, ISS

intercellular bridge (cellular component, GO:0045171)
- A0PI27: located in, ISS

intermediate-density lipoprotein particle (cellular component, GO:0034363)
- APOE: part of, ISS

late endosome (cellular component, GO:0005770)
- PCSK9: located in, ISS

low-density lipoprotein particle (cellular component, GO:0034362)
- APOE: part of, ISS

lysosome (cellular component, GO:0005764)
- PCSK9: located in, ISS
- A0PI27: located in, ISS
- IL1B: located in, ISS

membrane (cellular component, GO:0016020)
- Q865F6: located in, ISS
- CFTR: located in, ISS

membrane raft (cellular component, GO:0045121)
- FAS: located in, ISS
- PRNP: colocalizes with, ISS
- CD209 (CD209 antigen): located in, ISS

multivesicular body, internal vesicle (cellular component, GO:0097487)
- APOE: located in, ISS

nucleus (cellular component, GO:0005634)
- TRIM5: located in, ISS
- FASLG: located in, ISS
- CFTR: located in, ISS
- PRM2: located in, ISS

perinuclear region of cytoplasm (cellular component, GO:0048471)
- A0PI27: located in, ISS

plasma membrane (cellular component, GO:0005886)
- FAS: located in, ISS
- MC1R (Melanocyte-stimulating hormone receptor): located in, ISS
- GPR15: located in, ISS
- CD4: located in, ISS
- PRNP: located in, ISS
- A0PI27: located in, ISS
- FASLG: located in, ISS
- CD40LG: located in, ISS
- CCR5: located in, ISS
- CFTR: located in, ISS

recycling endosome membrane (cellular component, GO:0055038)
- CFTR: located in, ISS

secretory granule membrane (cellular component, GO:0030667)
- PTPRN2: located in, ISS

synaptic vesicle membrane (cellular component, GO:0030672)
- PTPRN2: located in, ISS

very-low-density lipoprotein particle (cellular component, GO:0034361)
- APOE: part of, ISS

Organism: Macaca nemestrina
